# increased incidence of corneal inflammation

Organism: Mus musculus (genes given as human orthologs)
Source: Harmonizome dataset MPO Gene-Phenotype Associations
Set type: phenotype
Association: gene-phenotype associations from phenotyping studies of knockout mice
Measurement: association by various assays depending on phenotype

greater than average occurrence and/or persistence of the local accumulation of fluid, plasma proteins, and leukocytes in the cornea (Mammalian Phenotype Ontology, MP_0001313)

Genes (14):
- ADAM17 (ADAM metallopeptidase domain 17)
- AIRE (autoimmune regulator)
- BMAL1 (basic helix-loop-helix ARNT like 1)
- CAMP (cathelicidin antimicrobial peptide)
- CSTB (cystatin B)
- EDA (ectodysplasin A)
- FOXN1 (forkhead box N1)
- INHBB (inhibin subunit beta B)
- LGR4 (leucine rich repeat containing G protein-coupled receptor 4)
- LIMK2 (LIM domain kinase 2)
- MYH9 (myosin heavy chain 9)
- NRTN (neurturin)
- SOCS1 (suppressor of cytokine signaling 1)
- TGFA (transforming growth factor alpha)

Link: http://www.informatics.jax.org/searches/Phat.cgi?id=MP:0001313
